Gene list: mgp
Organism: Homo sapiens
Source: Harmonizome dataset GeneRIF Biological Term Annotations
Set type: biological term
Association: gene-biological term associations from literature-supported statements describing functions of genes
Measurement: association by literature curation
matrix Gla protein. The protein encoded by this gene is secreted and likely acts as an inhibitor of bone formation. The encoded protein is found in the organic matrix of bone and cartilage. Defects in this gene are a cause of Keutel syndrome (KS). Two transcript variants encoding different isoforms have been found for this gene. [provided by RefSeq, Jun 2010] (NCBI Entrez Gene Database, 4256)

Genes (10):
- AHSG (alpha 2-HS glycoprotein)
- BGLAP (bone gamma-carboxyglutamate protein)
- BMP2 (bone morphogenetic protein 2)
- BMP4 (bone morphogenetic protein 4)
- GLA (galactosidase alpha)
- KL (klotho)
- MGP (matrix Gla protein)
- NR2F1 (nuclear receptor subfamily 2 group F member 1)
- SPP1 (secreted phosphoprotein 1)
- TRAF3 (TNF receptor associated factor 3)
